GO term: positive regulation of protein import into nucleus
Species: Xenopus laevis
Database: Gene Ontology annotations
Description: Any process that activates or increases the frequency, rate or extent of movement of proteins from the cytoplasm into the nucleus.
Identifier: GO:0042307
Synonyms: positive regulation of protein import into cell nucleus; positive regulation of protein transport from cytoplasm to nucleus; positive regulation of protein-nucleus import; up regulation of protein import into nucleus; up-regulation of protein import into nucleus; upregulation of protein import into nucleus
Parent terms: is a regulation of protein import into nucleus; is a positive regulation of nucleocytoplasmic transport; is a positive regulation of intracellular protein transport; is a positive regulation of protein localization to nucleus
Regulates: positively regulates protein import into nucleus
Aspect: biological process
Evidence codes: IEA electronic annotation; ISS sequence or structural similarity

Genes annotated directly (4):
- pik3r1.S (phosphoinositide-3-kinase regulatory subunit 1 S homeolog): acts upstream of or within, ISS
- tpr.S (translocated promoter region, nuclear basket protein S homeolog): acts upstream of or within, ISS
- zpr1.L (ZPR1 zinc finger L homeolog): acts upstream of or within, IEA
- zic1.S (Zic family zinc finger 1 S homeolog): acts upstream of or within, ISS
